STK11IP
Homo sapiens, Harmonizome dataset Pathway Commons Protein-Protein Interactions

serine/threonine kinase 11 interacting protein.  (NCBI Entrez Gene Database, 114790)

Link: http://www.ncbi.nlm.nih.gov/gene/114790
Set type: interacting protein
Association: protein-protein associations from low-throughput or high-throughput protein-protein interaction data
Measurement: association by data aggregation

Genes (12):
- CLGN (calmegin)
- PALD1 (phosphatase domain containing paladin 1)
- SMAD4 (SMAD family member 4)
- STK11 (serine/threonine kinase 11)
- TLR4 (toll like receptor 4)
- TLR9 (toll like receptor 9)
- TOLLIP (toll interacting protein)
- TRAF3 (TNF receptor associated factor 3)
- UBC (ubiquitin C)
- UBE2DNL (ubiquitin conjugating enzyme E2 D N-terminal like (pseudogene))
- UGGT1 (UDP-glucose glycoprotein glucosyltransferase 1)
- UNC93B1 (unc-93B1 regulator of TLR signaling)
